cerebellar mossy fiber (GO:0044300)
Rattus norvegicus, miEAA, GO Annotations indirect mature

microRNAs (2):
rno-miR-7a-5p, rno-miR-327
